ERBB signaling pathway
Homo sapiens, Gene Ontology annotations

The series of molecular signals initiated by binding of a ligand to a member of the ERBB family of receptor tyrosine kinases on the surface of a cell, and ending with the regulation of a downstream cellular process, e.g. transcription.

Identifier: GO:0038127
Synonyms: EGF receptor family signaling pathway; ErbB signaling; ERBB signalling pathway
Parent terms: is a cell surface receptor protein tyrosine kinase signaling pathway
Child terms with annotated genes: epidermal growth factor receptor signaling pathway (57); ERBB2 signaling pathway (22); ERBB3 signaling pathway (8); ERBB4 signaling pathway (9)
Aspect: biological process
Evidence codes: IBA biological aspect of ancestor; IDA direct assay; IEA electronic annotation; IMP mutant phenotype

Genes annotated directly (4):
- MAPK1 (mitogen-activated protein kinase 1): involved in, IDA PMID:15133037
- MVP (major vault protein): involved in, IDA PMID:15133037
- NRG1 (neuregulin 1): involved in, IDA PMID:11389077; IMP PMID:20682778
- PTPN11 (protein tyrosine phosphatase non-receptor type 11): involved in, IDA PMID:15133037; IBA

Genes annotated directly: involved in, IEA (6):
ERBB2 ERBB3 GABPA MAP2K1 MAP2K4 RAF1

Further genes annotated to more specific terms (62):
AKT1 VIL1 EFEMP1 HDAC6 PIGR ABL1 EREG BRAF SOCS5 NRG3 CPNE3 STUB1 PLCE1 SOX9 PIK3C2A SHC3 ADRA2B AREG ADAM17 SLC30A10 ADORA1 PTK2 PTPRR NRG2 SOS1
PRICKLE1 MYOC EGF BCAR1 GRB2 BCAR3 IQGAP1 BTC NRG4 TGFA ABL2 MAPK3 PLCG1 CUL5 GAREM1 GRB7 PDPK1 NCK2 PTK2B HBEGF KIF16B EPGN NPR2 REPS2 ADRA2C
PIK3CA EGFR SHC1 DGKQ SACK1A ARF4 GAB1 SRC ERBB4 CTNNB1 ADRA2A PTK6
